PMC3285188-pone.0031887.s002.xls-up Shared In IF And ID group-Unnamed 1
Homo sapiens, Enrichr library Rummagene signatures

Study: PMC3285188
Set type: gene sets mined from supplementary tables of open-access papers
Resource: https://rummagene.com/

Labelled up (108):
- GZMH (granzyme H)
- CEP78 (centrosomal protein 78)
- KIR2DS3 (killer cell immunoglobulin like receptor, two Ig domains and short cytoplasmic tail 3)
- CDKN2A (cyclin dependent kinase inhibitor 2A)
- GZMB (granzyme B)
- CLIC3 (CLIC family member 3)
- CCL4 (C-C motif chemokine ligand 4)
- ACTA2 (actin alpha 2, smooth muscle)
- ENPP5 (ectonucleotide pyrophosphatase/phosphodiesterase family member 5)
- SLC1A7 (solute carrier family 1 member 7)
- UTS2 (urotensin 2)
- DLG5 (discs large MAGUK scaffold protein 5)
- IFNG (interferon gamma)
- TGFBR3 (transforming growth factor beta receptor 3)
- KCNMB1 (potassium calcium-activated channel subfamily M regulatory beta subunit 1)
- CCR2 (C-C motif chemokine receptor 2)
- FMNL2 (formin like 2)
- KLRG1 (killer cell lectin like receptor G1)
- FRMD3 (FERM domain containing 3)
- SYT11 (synaptotagmin 11)
- PRF1 (perforin 1)
- KIR2DS1 (killer cell immunoglobulin like receptor, two Ig domains and short cytoplasmic tail 1)
- GBP5 (guanylate binding protein 5)
- HOPX (HOP homeobox)
- TMEM51 (transmembrane protein 51)
- CDKN2B (cyclin dependent kinase inhibitor 2B)
- LLGL2 (LLGL scribble cell polarity complex component 2)
- CTSC (cathepsin C)
- CX3CR1 (C-X3-C motif chemokine receptor 1)
- FPR3 (formyl peptide receptor 3)
- SLAMF8 (SLAM family member 8)
- PSMB2 (proteasome 20S subunit beta 2)
- CLEC12A (C-type lectin domain family 12 member A)
- LAIR1 (leukocyte associated immunoglobulin like receptor 1)
- CD72 (CD72 molecule)
- LAG3 (lymphocyte activating 3)
- MNDA (myeloid cell nuclear differentiation antigen)
- KIR2DL5B (killer cell immunoglobulin like receptor, two Ig domains and long cytoplasmic tail 5B)
- KLRD1 (killer cell lectin like receptor D1)
- MERTK (MER proto-oncogene, tyrosine kinase)
- KIR2DS5 (killer cell immunoglobulin like receptor, two Ig domains and short cytoplasmic tail 5)
- B3GAT1 (beta-1,3-glucuronyltransferase 1)
- KIR2DL1 (killer cell immunoglobulin like receptor, two Ig domains and long cytoplasmic tail 1)
- C1QC (complement C1q C chain)
- KIR3DL1 (killer cell immunoglobulin like receptor, three Ig domains and long cytoplasmic tail 1)
- KIR2DL2 (killer cell immunoglobulin like receptor, two Ig domains and long cytoplasmic tail 2)
- MS4A4A (membrane spanning 4-domains A4A)
- MXRA7 (matrix remodeling associated 7)
- KIR3DL2 (killer cell immunoglobulin like receptor, three Ig domains and long cytoplasmic tail 2)
- CD160 (CD160 molecule)
- SIGLEC16 (sialic acid binding Ig like lectin 16 (gene/pseudogene))
- CXCR3 (C-X-C motif chemokine receptor 3)
- SIGLEC11 (sialic acid binding Ig like lectin 11)
- IL15 (interleukin 15)
- ADGRG1 (adhesion G protein-coupled receptor G1)
- JAKMIP1 (janus kinase and microtubule interacting protein 1)
- PPP2R2B (protein phosphatase 2 regulatory subunit Bbeta)
- XCL2 (X-C motif chemokine ligand 2)
- CST7 (cystatin F)
- ZNF683 (zinc finger protein 683)
- PLEKHF1 (pleckstrin homology and FYVE domain containing 1)
- KIR3DS1 (killer cell immunoglobulin like receptor, three Ig domains and short cytoplasmic tail 1)
- KIR2DP1 (killer cell immunoglobulin like receptor, two Ig domains pseudogene 1)
- SMAD7 (SMAD family member 7)
- CXCR6 (C-X-C motif chemokine receptor 6)
- CTSW (cathepsin W)
- MS4A4E (membrane spanning 4-domains A4E)
- FPR2 (formyl peptide receptor 2)
- XCL1 (X-C motif chemokine ligand 1)
- KIR3DL3 (killer cell immunoglobulin like receptor, three Ig domains and long cytoplasmic tail 3)
- PRR5L (proline rich 5 like)
- KIR2DL5A (killer cell immunoglobulin like receptor, two Ig domains and long cytoplasmic tail 5A)
- LACC1 (laccase domain multifunctional purine nucleosidase 1)
- KIR2DL4 (killer cell immunoglobulin like receptor, two Ig domains and long cytoplasmic tail 4)
- ADGRG5 (adhesion G protein-coupled receptor G5)
- PYHIN1 (pyrin and HIN domain family member 1)
- SIGLEC10 (sialic acid binding Ig like lectin 10)
- ASCL2 (achaete-scute family bHLH transcription factor 2)
- RGS9 (regulator of G protein signaling 9)
- CCL5 (C-C motif chemokine ligand 5)
- PHLDB2 (pleckstrin homology like domain family B member 2)
- CORO2B (coronin 2B)
- TTC16 (tetratricopeptide repeat domain 16)
- ME1 (malic enzyme 1)
- NCAM1 (neural cell adhesion molecule 1)
- KIR2DS4 (killer cell immunoglobulin like receptor, two Ig domains and short cytoplasmic tail 4 (gene/pseudogene))
- GFI1 (growth factor independent 1 transcriptional repressor)
- PRSS23 (serine protease 23)
- CCL4L1 (C-C motif chemokine ligand 4 like 1)
- GZMA (granzyme A)
- SH2D1B (SH2 domain containing 1B)
- KIR3DP1 (killer cell immunoglobulin like receptor, three Ig domains pseudogene 1)
- PDGFD (platelet derived growth factor D)
- CCL4L2 (C-C motif chemokine ligand 4 like 2)
- SLC4A4 (solute carrier family 4 member 4)
- KIR2DS2 (killer cell immunoglobulin like receptor, two Ig domains and short cytoplasmic tail 2)
- CDKN1C (cyclin dependent kinase inhibitor 1C)
- LAIR2 (leukocyte associated immunoglobulin like receptor 2)
- FASLG (Fas ligand)
- TCL1A (TCL1 family AKT coactivator A)
- ELOVL6 (ELOVL fatty acid elongase 6)
- PTGDR (prostaglandin D2 receptor)
- TBX21 (T-box transcription factor 21)
- ANKRD50 (ankyrin repeat domain 50)
- RASGEF1A (RasGEF domain family member 1A)
- PRICKLE1 (prickle planar cell polarity protein 1)
- KIR2DL3 (killer cell immunoglobulin like receptor, two Ig domains and long cytoplasmic tail 3)
- RHOU (ras homolog family member U)
